Organism: Mus musculus
Source: Enrichr library ENCODE TF ChIP-seq 2015
Set type: target genes near binding peaks of a transcription factor in ChIP experiments
Resource: http://genome.ucsc.edu/ENCODE/downloads.html

Genes (2000):
1110002L01Rik, 1110065P20Rik, 1600012H06Rik, 1600023N17Rik, 1700001G17Rik, 1700003E16Rik, 1700017J07Rik, 1700020M21Rik, 1700028E10Rik, 1700028I16Rik, 1700034H15Rik, 1700045I19RIK, 1700051A21Rik, 1700065D16Rik, 1700067P10Rik, 1700069L16Rik, 1700086O06Rik, 1700094J05Rik, 1700096K18Rik, 1700102P08Rik, 1700120C14Rik, 1700123M08Rik, 2010204K13Rik, 2010320M18Rik, 2310015A10Rik,
2310069B03Rik, 2410004B18Rik, 2410006H16Rik, 2510009E07Rik, 2610507I01Rik, 2700046A07Rik, 2900009J06Rik, 2900060B14Rik, 3110045C21Rik, 4632415L05Rik, 4921524J17Rik, 4921536K21Rik, 4930405A21Rik, 4930455B14Rik, 4930465K10Rik, 4930473A02Rik, 4930549G23Rik, 4930579G18Rik, 4930583K01Rik, 4930599N23Rik, 4931440J10Rik, 4933412E12Rik, 4933430I17Rik, 4933433G15Rik, 5031425E22Rik,
6030440G07Rik, 6330418K02Rik, 6530402F18Rik, 9430015G10Rik, A230056J06Rik, A330035P11Rik, A330069E16Rik, A430033K04Rik, A630001G21Rik, AA387883, Aaas, Aagab, Aars1, Aars2, Aatf, Abca14, Abca3, Abhd10, Abhd11os, Abhd14a, Abhd15, Abhd17b, Ablim2, Ablim3, Acad10,
Acadm, Acap3, Acin1, Acot2, Acot7, Acox1, Acsl5, Actc1dt, Actl6a, Actr1a, Actr5, Actr6, Acvr1c, Acvr2a, Acyp1, Adam17, Adam22, Adam3, Adamts2, Adck1, Adck5, Adcy7, Adgra3, Adora2a, Adora2b,
Adpgk, Adprs, Afap1l2, Afg3l2, Aftph, Agbl5, Agfg1, Agl, Agpat5, AI413582, Aip, Aire, Akap13, Akirin1, Aldh16a1, Aldh1b1, Aldh7a1, Alg11, Alkbh1, Alkbh2, Alpl, Als2, Als2cl, Alyref2, Amdhd1,
Amhr2, Amigo3, Ankle2, Ankra2, Ankrd10, Ankrd11, Ankrd12, Ankrd28, Ankrd46, Ankrd54, Ankzf1, Ano10, Anp32a, Aox1, Aox3, Ap2m1, Ap4e1, Apc, Api5, Apip, Aplf, Aplp2, App, Appl2, Aptx,
Aqp6, Aqr, Arfgap2, Arfip2, Arhgap28, Arhgap35, Arhgap39, Arhgap42, Arhgap44, Arhgef18, Arid3c, Arid4a, Arih1, Ark2n, Arl13b, Arl16, Arl2, Arl8b, Armc5, Arnt, Arpc1a, Arpc3, Arpc5l, Arrb2, Arrdc3,
Asap3, Asb1, Asb3, Asb6, Ascc1, Ascc2, Asf1a, Asnsd1, Asrgl1, Ass1, Asxl2, Asz1, Atad2b, Atad5, Atf7ip2, Atg10, Atg2b, Atg3, Atl1, Atl2, Atmin, Atosa, Atp10d, Atp13a1, Atp23,
Atp2a2, Atp5f1b, Atp5mj, Atp5po, Atp6v1g2, Atp6v1h, Atxn7l1, Atxn7l3b, AU022252, AU040320, Auh, B230217C12Rik, B3glct, B3gnt4, B4galnt1, B4galt1, B4galt3, B4galt6, Bacc1, Bag4, Bahcc1, Bard1, Barx2, Bbs9, BC003331,
BC004004, BC005624, BC030867, BC037034, BC049762, BC051142, BC055324, Bcas3, Bcdin3d, Bckdk, Bcl2l1, Bcl7a, Bcl7c, Bclaf1, Bclaf3, Bcs1l, Becn1, Bend5, Bhlha9, Bicdl2, Bivm, Bkgd, Bltp2, Bod1l, Bola3,
Boll, Bop1, Bpnt1, Brd7, Brix1, Brk1, Brsk2, Bsdc1, Btc, Bub1, C030006K11Rik, C1qbp, C1rl, C2cd5, C330013E15Rik, C330018D20Rik, Cab39, Cage1, Calb2, Camk1, Capn13, Capn5, Caprin1, Cat, Cc2d1b,
Ccar1, Ccbe1, Ccdc112, Ccdc117, Ccdc122, Ccdc148, Ccdc150, Ccdc157, Ccdc177, Ccdc191, Ccdc30, Ccdc43, Ccdc6, Ccdc66, Ccdc81, Ccdc9, Ccdc97, Ccl25, Ccna2, Ccnf, Ccnt2, Ccpg1, Ccsap, Cct6a, Cct8,
Cd109, Cd151, Cd300a, Cd9, Cdc25a, Cdc25c, Cdc42, Cdc50a, Cdca3, Cdca5, Cdipt, Cdk1, Cdk10, Cdk16, Cdk5rap1, Cdkl3, Cdkl5, Cdo1, Cdr2, Cdyl2, Cebpg, Celf1, Celf5, Cemip2, Cenpa,
Cenpk, Cenpp, Cenps, Cenpu, Cenpw, Cep192, Cep295, Cep57, Cep72, Cept1, Cerk, Cert1, Cetn1, Cetn3, Cfap20dc, Cfap263, Cfap298, Cfap43, Cfap58, Cfap61, Cfap77, Cfap91, Cfdp1, Cgrrf1, Chac1,
Chchd6, Chd1, Chd1l, Chd9, Chfr, Chid1, Chmp1b2, Chpf, Chrna7, Chst12, Ciao3, Cimap1d, Cimip5, Cip2a, Cirsr, Ciz1, Ckap2l, Clcn3, Clcn4, Cldn1, Cldn11, Cldn25, Clgn, Clic5, Clk1,
Clk4, Clpb, Clta, Clu, Clybl, Cmtm5, Cmtr1, Cnbd2, Cnbp, Cnih1, Cnot10, Cnot2, Cnot4, Cnot8, Cnpy3, Cnst, Coa3, Cog2, Cog6, Coil, Col27a1, Col6a2, Commd2, Commd3, Commd8,
Comt, Copb2, Cops3, Cops8, Cops9, Copz1, Coq5, Coq8a, Cox15, Cox20, Cox6b2, Coxfa4l3, Cplane1, Cpsf1, Cpsf6, Cpsf7, Crbn, Creb3l2, Crebl2, Crls1, Crmp1, Crtc2, Cry1, Cry2, Cryz,
Cs, Cse1l, Csf3r, Csgalnact2, Csnk2a2, Csnk2b, Cstf2t, Cstf3, Ctnnb1, Ctsa, Cul5, Cutc, Cwc27, Cyb561d1, Cyren, D130043K22Rik, D330050G23Rik, D3Ertd751e, Daam2, Dab1, Dact2, Dalrd3, Dapk1, Dapk2, Dapk3,
Dbil5, Dcaf12, Dcaf7, Dcbld2, Dcp1b, Dcp2, Dcph1, Dcun1d5, Ddost, Ddx1, Ddx10, Ddx17, Ddx18, Ddx20, Ddx28, Ddx39a, Ddx46, Ddx47, Ddx51, Ddx52, Def8, Defb36, Dennd10, Dennd1a, Dennd6b,
Derl2, Det1, Dexi, Dgcr2, Dgcr6, Dgke, Dguok, Dhfr, Dhrs4, Dhx33, Dhx35, Dhx37, Dhx40, Dhx8, Dip2b, Dlg3, Dna2, Dnaaf4, Dnaaf5, Dnaaf9, Dnai1, Dnajb12, Dnajc11, Dnajc3, Dnajc9,
Dnal1, Dnal4, Dnm1, Dok6, Dop1a, Dpf3, Dph7, Dpp8, Dram2, Drc2, Drg2, Dstyk, Dtd1, Dus2, Dus3l, Dusp14, Dusp28, Dxo, Dync1li2, Dynll1, Dynlrb1, Dyrk1b, Dzip3, E130018N17Rik, E130317F20Rik,
E330013P04Rik, Ecd, Eci1, Ect2l, Edar, Eef1b2, Eef1g, Eef2, Eef2kmt, Eeig1, Eeig2, Efhd2, Egr2, Ehbp1l1, Ehd1, Ehd2, Ehd4, Eid2, Eid2b, Eif2ak2, Eif2b3, Eif2s2, Eif3e, Eif3g, Eif4e2,
Eif4g3, Eif4h, Elavl1, Elavl4, Elmo2, Elovl5, Emc7, Emc9, Eml6, Emsy, Enc1, Endov, Enpp4, Entpd6, Entpd7, Ep400, Epb41l4a, Epb41l4aos, Epcam, Epha1, Epm2aip1, Epn1, Epn2, Epop, Eps8,
Ercc4, Ercc6l, Erfe, Eri1, Erlin2, Ermp1, Ero1b, Erp44, Esco1, Ess2, Esyt2, Etfa, Etv5, Exoc8, Exog, Exosc1, Exosc5, Exosc6, Exosc8, Ext2, Extl3, F730043M19Rik, Faap100, Fads1, Faf2,
Faim, Fam117b, Fam133b, Fam171a1, Fam171a2, Fam174a, Fam178b, Fam199x, Fam227a, Fam229a, Fam241b, Fam53a, Fam78a, Fam98b, Fanca, Fancm, Fas, Fastkd2, Fastkd3, Fbxl12, Fbxl6, Fbxl9, Fbxo10, Fbxo25, Fbxo34,
Fbxo42, Fbxo47, Fbxo6, Fbxo7, Fbxw2, Fchsd2, Fdxacb1, Fez2, Ffar4, Fgd6, Fggy, Fhip2a, Fignl1, Filip1, Fip1l1, Fis1, Fitm2, Fkbp15, Fkbp2, Fkbp3, Flt3l, Fmc1, Fmnl3, Fndc3a, Focad,
Fosl1, Foxd2, Foxo1, Fra10ac1, Frg1, Frs3, Fuca1, Fxr2, Fyttd1, Fzd10os, Fzd4, Gaa, Gadd45a, Azin2, Galnt1, Ganab, Gart, Gatad1, Gatb, Gatd1, Gba2, Gdpgp1, Gen1, Gfm1, Gfpt2,
Gfus, Gga3, Ggct, Ggnbp1, Ghdc, Ghitm, Glb1l, Glb1l2, Gldn, Glipr2, Glod4, Glt28d2, Gm10785, Gm11992, Gm12359, Gm14634, Gm15408, Gm15772, Gm16576, Gm17801, Gm20337, Gm20754, Gm2518, Gm3336, Gm5126,
Gm5129, Gm5464, Gm9926, Gm9958, Gmcl1, Gmnn, Gmppa, Gna14, Gnb1l, Gnptg, Gorasp1, Gorasp2, Gosr1, Got2, Gpank1, Gpatch2l, Gpc2, Gphn, Gpr108, Gpr132, Gprc5b, Gpsm2, Gpt2, Grhpr, Gria1,
Grk2, Grk4, Grk5, Gsk3b, Gspt1, Gss, Gstm1, Gsto2, Gtf2a1l, Gtf2h2, Gtpbp8, Gtsf1, Gys1, Gzmb, H13, H2-DMa, H2az2, Hars1, Hars2, Haus2, Haus3, Haus8, Hbs1l, Hcar1, Hcn1,
Hcn3, Hdac11, Hdac2, Hdac3, Hdac5, Hddc3, Hdgf, Hdgfl2, Heatr1, Hebp2, Hectd4, Hells, Herc2, Hey2, Hgsnat, Hilpda, Hipk2, Hltf, Hmgcll1, Hnrnpa0, Homer3, Hook2, Hoxa5, Hps1, Hs1bp3,
Hsd3b7, Hsdl2, Hsf1, Hsp90b1, Htr7, Hyal2, Hykk, Iba57, Ier5, Iffo1, Ifit2, Ifnlr1, Ift46, Igsf11, Igsf9, Igsf9b, Il10rb, Il17rd, Il4i1b, Il6ra, Il6st, Immt, Ing5, Inip, Inka1,
Ino80b, Inpp4a, Inpp5e, Inpp5k, Ints1, Ints10, Ints14, Ints15, Ipo9, Ipp, Iqcb1, Iqce, Iqck, Iqgap3, Iqub, Irak1, Irak2, Islr2, Itga4, Itga8, Itga9, Iws1, Jmjd4, Jun, Kansl1,
Kansl1l, Kat2b, Katna1, Katnal1, Katnb1, Katnbl1, Kbtbd7, Kcnip2, Kcnj11, Kcnj2, Kcnk13, Kctd18, Kctd6, Kdelr1, Kdg4, Kdm1a, Kdm3b, Kdsr, Kif15, Kif18a, Kif23, Kif5b, Kifap3, Klc2, Klhdc3,
Klhdc4, Klhl11, Klhl12, Klhl29, Klhl31, Kpna3, Krt26, Krt90, Krtcap2, L3hypdh, Lacc1, Laptm4b, Layn, Lbh, Ldb3, Dld, Ldlrap1, Letm1, Lgals9, Lgi4, Lgmn, Lgr4, Lhfpl7, Lias, Liat1,
Lims1, Litaf, Llph, Lman1, Lman2l, Lmbrd1, Lmbrd2, Lmnb2, Lnx2, Lpar1, Sap25, Lrif1, Lrmda, Lrrc1, Lrrc28, Lrrc36, Lrrc57, Lrrc59, Lrrc7, Lrrc9, Lrrk1, Lrwd1, Lsm11, Lsm4, Lsm6,
Lsm7, Lta, Lta4h, LTO1, Lurap1, Lxn, Ly6m, Ly75, Lyar, Lypla2, Lyrm7, Lyrm9, Lysmd2, Lysmd3, Lzic, Lztfl1, Lztr1, Mab21l3, Mad2l1, Mafg, Mafk, Mageb3, Magel2, Mamdc2, Maml1,
Man2a2, Man2b2, Map3k2, Map3k3, Map3k4, Map4k5, Map6, Map7, Mapk14, Mapk1ip1l, Mapt, Marchf5, Marchf8, Mars1, Marveld3, Mast1, Matcap2, Matn1, Mavs, Mbd2, Mc1r, Mc3r, Mcat, Mccc1, Mcfd2,
Mcidas, Mcm4, Mcrs1, Mdc1, Mdm2, Mdm4, Mea1, Meaf6, Meak7, Med1, Med18, Med21, Med4, Meltf, Men1, Mepce, Mesd, Mettl18, Mettl5, Mff, Mfhas1, Mgat5b, Mib1, Mib2, Micos10,
Micu1, Mien1, Miga1, Mindy2, Mipep, Mipol1, Mir145a, Mir152, Mir17, Mir18, Mir1905, Mir1907, Mir1938, Mir210, Mir219a-1, Mir3081, Mir3091, Mir375, Mir5122, Mir718, Mir99ahg, Mirlet7i, Miso1, Mitf, Mks1,
Mlh3, Mllt3, Mlxip, Mmd, Mmgt2, Mob3b, Mgat1, Mgat2, Mon2, Mpc2, Mphosph10, Mphosph6, Mpnd, Mpv17l2, Mpzl1, Mrap, Mre11a, Mrm3, Mrpl12, Mrpl23, Mrpl32, Mrpl35, Mrpl38, Mrpl39, Mrpl48,
Mrpl50, Mrpl55, Mrps16, Mrps18b, Mrps2, Mrps26, Mrps33, Mrps9, Msh6, Msmo1, Mtag2, Mtbp, Psap, Mterf3, Mtf2, Mtfr1l, Mtfr2, Mtmr12, Mtmr6, Mto1, Mtpn, Mtres1, Mtrr, Mttp, Mtus1,
Mtus2, Myadm, Mybl2, Mycbp, Mycbp2, Mycbpap, Myh11, Myl9, Myo1h, Myo5a, Myo9b, Myrf, N4bp2, Naa20, Naa38, Nab2, Nabp1, Nae1, Naf1, Nans, Nars2, Nat8f1, Naxe, Nbeal1, Nbn,
Ncbp1, Ncbp3, Ncdn, Nckap1, Nckipsd, Ndn, Ndrg3, Ndufa1, Ndufa12, Ndufab1, Ndufaf4, Ndufb10, Ndufb7, Ndufc1, Ndufs1, Ndufs2, Ndufs6, Ndufv2, Necap1, Necap2, Nek7, Nek9, Nelfcd, Nemp2, Nrf1, Nfe2l1,
Nfx1, Ngef, Nhlrc1, Nhlrc3, Nicol1, Nid2, Nifk, Nipsnap2, Nkd2, Nle1, Nlk, Nme1, Nme2, Nmnat2, Nmnat3, Noazfp, Nob1, Noc3l, Noc4l, Nol11, Myc, Nol7, Nol9, Nomo1, Nop10,
Nop56, Npc2, Npm1, Nr2c1, Tec, Nrbp1, Nrde2, Nrip3, Nt5c3, Nthl1, Ntn4, Nub1, Nubp2, Nubpl, Nudcd3, Nudt12, Nudt17, Nufip2, Numb, Nup107, Nup210l, Nup42, Nup58, Nup98, Nus1,
Nxnl2, Nxph3, Oaz2, Ocrl, Ogdhl, Olfml2a, Nrp, Osbp, Oser1, Osgin1, Otos, Otub1, Otud3, Otud6b, Oxr1, P3h2, P4ha1, Pabpc1, Paf1, Pafah1b1, Paip1, Paip2, Paip2b, Pak1ip1, Palm,
Pals1, Pank2, Pank3, Pard3, Parg, Parn, Parp11, Parp6, Pcbp3, Pccb, Pcdhgb6, Pcdhgc3, Pced1a, Pcgf3, Pcnt, Pcp4, Pcsk7, Pcyox1l, Pdcd10, Pdcd7, Pdgfd, Pdgfrl, Pdhx, Pdia3, Pdk3,
Pdlim5, Pdp1, Pdp2, Pdrg1, Pds5b, Pdzd8, Pdzd9, Pecr, Pelo, Per3, Pet100, Pex11g, Pex12, Pex13, Pfkp, Pfn3, Pgam5, Pgap1, Pgbd1, Pgghg, Phactr4, Phaf1, Phc2, Phospho2, Phtf1os,
Pias1, Pias3, Pias4, Picalm, Pigb, Pigl, Pign, Pigo, Pigyl, Pih1d1, Pik3c2a, Pik3c2b, Pik3r2, Pik3r3, Pik3r4, Pink1, Pip5k1a, Pisd, Pitrm1, Pak1, Pkp4, Pla2g6, Plcd4, Pld2, Plek2,
Plekha1, Plekhb2, Plpp5, Plxnb2, Pmpca, Pmpcb, Pnisr, Pnkd, Pnpla8, Poc5, Pofut4, Pogk, Polb, Pold3, Polg2, Polm, Poln, Rpa2, Polr1f, Polr1has, Polr2c, Polr2d, Polr2j, Polr3a, Polr3e,
Polr3gl, Pomk, Pomp, Pon3, Pot1a, Pou5f2, Ppa2, Ppan, Ppara, Ppcs, Ppfia1, Ppia, Ppib, Ppif, Ppl, Ppm1f, Ppm1h, Ppme1, Ppp1r11, Ppp1r13b, Ppp2cb, Ppp2r1a, Ppp2r2a, Ppp2r5e, Ppp4r1l-ps,
Ppp4r3b, Ppp6r1, Pptc7, Ppwd1, Prdm4, Prdx5, Prelid3b, Prg2, Prim2, Prkag1, Prkra, Prmt3, Prmt7, Prom2, Proser1, Prpf18, Prpf3, Prpf40a, Prpf8, Prph2, Prps1l3, Prrc1, Prss32, Prss41, Prss48,
Prss50, Prss57, Prxl2c, Psen2, Psma2, Psmd13, Psmd6, Psmd7, Psmd8, Psmf1, Psmg1, Psmg3, Pstk, Pstpip1, Ptdss2, Ptges3, Ptges3l, Ptgs2os, Pthlh, Ptk2, Ptpn20, Ptpn7, Ptpre, Ptpru, Ptprv,
Pttg1ip, Puf60, Purg, Pwwp3a, Pxn, Pxylp1, Pygb, Qsox2, R3hcc1, R3hcc1l, RAB1, Rab10os, Rab18, Rab29, Rab2b, Rab31, Rab32, Rab3a, Rab4b, Rab5if, Rab8a, Rabggta, Rabif, Rabl2, Rabl6,
Rac1, Rad1, Rad21, Rad51d, Rad54b, Rad9b, Radil, Raf1, Rai1, Rai14, Ranbp3, Rapgef1, Rars1, Rasa2, Rasal2, Rasgef1c, Rasl2-9, Rbck1, Rbl1, Rbm18, Rbm24, Rbm3os, Rbm42, Rbm45, Rbm46,
Rbm48, Rbm6, Rbpjl, Rbsn, Rcc1, Rdh14, Rec8, Reck, Rex1bd, Rexo2, Rfc2, Rfc3, Rfc4, Rfesd, Rgcc, Rgs9, Rhbdd2, Rhot1, Rhou, Rhov, Ric3, Rint1, Riok1, Ripk4, Rmrp,
Rnasel, Rnf113a2, Rnf123, Rnf13, Rnf14, Rnf144a, Rnf169, Rnf215, Rnf216, Rnf41, Rnf44, Rnf7, Ro60, Rogdi, Rpap1, Rpe, Rpgr, Rpl10a, Rpl11, Rpl12, Rpl22, Rpl26, Rpl27a, Rpl35a, Rpl36,
Rpl36al, Rpl36a, Rpl38, Rpl5, Rpl9, Rpp14, Rprm, Rps15, Rps15a, Rps17, Rps18, Rps21, Rps23, Rps27l, Rps3a1, Rps4l, Rpsa, Rpusd1, Rrbp1, Rrp1, Rrp36, Rrs1, Rsad1, Rsf1, Rtbdn, Rtca,
Rtcb, Rtn2, Rubcn, Rubcnl, Rufy2, Rundc3a, Rwdd2b, Rwdd3, Rwdd4a, Ryr2, Saal1, Safb, Sapcd2, Sar1a, Sass6, Saxo1, Sbf1, Scaf8, Scap, Scara5, Scarb2, Sclt1, Scrn2, Scrn3, Sdad1,
Sdhaf2, Sdhb, Sec13, Sec23b, Sec24b, Sec31a, Sec31b, Sec61a2, Sec62, Selenom, Selenot, Sema6a, Sema6d, Serinc3, Serpinb6b, Sesn1, Setdb2, Sf3a1, Sf3b3, Sfmbt1, Sfrp2, Sft2d2, Sfxn2, Sfxn3, Sgce,
Sgip1, Sh3gl1, Sh3rf3, Shld2, Sidt2, Sike1, Sipa1, Sipa1l2, Sirt2, Skap2, Skp1, Skp2, Slbp, Slc12a4, Slc13a5, Slc16a1, Slc19a2, Slc1a4, Slc22a5, Slc25a13, Slc25a17, Slc25a19, Slc25a2, Slc25a20, Slc25a26,
Slc25a38, Slc25a39, Slc25a40, Slc29a3, Slc30a6, Slc30a9, Slc31a1, Slc31a2, Slc35a5, Slc35e1, Slc35e3, Slc35e4, Slc35f1, Slc35f5, Slc36a1, Slc38a6, Slc41a3, Slc46a3, Slc47a2, Slc48a1, Slc4a8, Slc52a3, Slc6a17, Slc6a20a, Slc7a6os,
Slc7a7, Slc9a1, Slirp, Slx1b, Slx4ip, Smap2, Smarcc1, Smc2, Smc6, Smchd1, Smco2, Smim12, Smim8, Smox, Smyd3, Snap23, Snapc5, Snapin, Snhg12, Snhg17, Snhg3, Snhg7, Snhg9, Snora78, Snord104,
Snrpb2, Snrpd1, Snx16, Snx18, Snx32, Snx33, Snx7, Socs2, Socs4, Socs6, Sod1, Sohlh2, Sorbs1, Sorcs2, Spag1, Spag5, Spart, Spata24, Spata33, Spc25, Spcs2, Spdye4b, Spesp1, Spin1, Spo11,
Spock1, Sppl2b, Spry4, Spryd3, Spryd7, Spsb4, Sqle, Srebf1, Srp9, Srr, Srrm1, Srrm2, Srsf4, Srsf5, Ssr1, Stag1, Stard7, Stat1, Steap1, Stip1, Stk16, Stk32b, Stmn1, Stmp1, Stoml1,
STRA13, Stradb, Strn, Stt3a, Stx12, Stx18, Stx2, Stx5a, Stxbp5l, Sult5a1, Supt20, Supt5, Supt6, Susd6, Swap70, Swi5, Sycp1, Sycp2, Syde2, Sympk, Syngr1, Synm, Synrg, Sys1, Syt12,
Taar9, Tab1, Tacc3, Tada2b, Taf13, Taf1c, Taf1d, Taf7l2, Tafa2, Tamm41, Tap2, Tardbp, Tbata, Tbc1d13, Tbc1d2, Tbc1d9b, Tbcb, Tbccd1, Tbl3, Tbrg4, Tbx3, Tbx3os2, Tceanc, Tcf19, Tchp,
Tcirg1, Tdrd1, Tdrd12, Tecpr1, Tecr, Polk, Tesk1, Tex30, Tfdp2, Tfeb, Tfg, Tgds, Tgfa, Tgm2, Thbs2, Thnsl1, Thoc1, Thsd7a, Thumpd2, Tigd2, Timm23, Timm50, Tle1, Tle2, Tm9sf1,
Tmc7, Tmem106c, Tmem120b, Tmem123, Tmem127, Tmem131l, Tmem134, Tmem138, Tmem169, Tmem178, Tmem179, Tmem179b, Tmem184b, Tmem191, Tmem192, Tmem198, Tmem200a, Tmem208, Tmem214, Tmem231, Tmem242, Tmem33, Tmem44, Tmem50a, Tmem60,
Tmem64, Tmem80, Tmem82, Tmem86a, Tmod4, Tmtc3, Tmx4, Tnfaip3, Tnfaip8, Tnfrsf11a, Tnfsf13b, Tnks, Tnrc6b, Toe1, Togaram1, Tomm22, Tomm34, Top2b, Top3b, Topaz1, Tor2a, Tpcn1, Tpd52l1, Tpk1, Tpp2,
Tppp3, Tpra1, Tprkb, Tprn, Tpx2, Tra2a, Trak2, Trappc11, Trappc12, Trappc5, Trex1, Trip11, Trir, Trmt10c, Trmt112, Trmt5, Trmt6, Trmt61a, Trnau1ap, Troap, Trpc4ap, Trpm1, Trrap, Trub1, Tsc2,
Tsfm, Tsg101, Tsr3, Tstd2, Tstd3, Ttc12, Ttc19, Ttc21a, Ttc3, Ttc5, Ttll6, Ttpal, Ttyh1, Tubg1, Tubgcp4, Tvp23b, Twsg1, Txndc16, U2surp, Uap1l1, Ubald1, Ubash3b, Ube2c, Ube2d-ps, Ube2f,
Ube2g1, Ube2g2, Ube2i, Ube2ql1, Ube2r2, Ube2t, Ube3c, Ube3d, Uba52, Ubl3, Ubn1, Ubqln4, Ubr4, Ubxn8, Uchl5, Ufsp2, Unc119b, Unc50, Unc5d, Unc79, Unk, Upf3a, Upk1b, Uqcrc1, Usp12,
Usp19, Usp2, Usp21, Usp33, Usp5, Usp53, Utp14a, Utp15, Utp18, Utp25, Utp6, Uvrag, Uvssa, Vapa, Vat1, Vav2, Vcp, Vcpip1, Vgf, Vma12, Vps35l, Vps36, Vps37a, Vps37d, Vps4a,
Vps8, Vrk3, Vsir, Vti1b, Vwa8, Wapl, Wasf1, Washc1, Wasl, Wdr18, Wdr27, Wdr41, Wdr46, Wdr47, Wdr54, Wdr55, Wdr6, Wdr70, Wdr73, Wdr82, Wdsub1, Wee1, Wfdc10, Wfdc2, Whr1,
Wif1, Wsb1, Wwtr1, Xpo7, Xpr1, Xrcc1, Xrn1, Xtbd1, Xylb, Yae1d1, Yes1, Yju2, Ylpm1, Ypel3, Yrdc, Ythdc2, Ythdf2, Ywhae, Zbtb3, Zbtb33, Zbtb45, Zbtb49, Zbtb6, Zbtb9, Zc3h13,
Zc3h14, Zc3h18, Zc3h7a, Zcchc4, Zdhhc16, Zfand5, Zfc3h1, Zfp1006, Zfp101, Zfp110, Zfp113, Zfp12, Zfp13, Zfp157, Zfp184, Zfp189, Zfp2, Zfp212, Zfp213, Zfp24, Zfp263, Zfp280b, Zfp319, Zfp322a, Zfp329,
Zfp334, Zfp341, Zfp354a, Zfp367, Zfp398, Zfp40, Zfp41, Zfp451, Zfp473, Zfp488, Zfp524, Zfp568, Zfp572, Zfp574, Zfp593, Zfp606, Zfp619, Zfp62, Zfp637, Zfp638, Zfp644, Zfp68, Zfp711, Zfp715, Zfp746,
Zfp747, Zfp783, Zfp786, Zfp821, Zfp90, Zfp954, Zfp961, Zfp964, Zfr, Zgrf1, Zhx1, Zkscan2, Zkscan3, Zkscan6, Zmat2, Zmiz2, Zmym4, Zmynd11, Zranb2, Zswim7, Zswim8, Zwint, Zzz3

Gene list: CTCF testis mm9
